ZNF790 (zinc finger protein 790)
Homo sapiens, ChEA3, ARCHS4 co-expression library

Content: the 300 genes whose expression follows the factor's most closely across public RNA-seq samples

Co-expressed genes (300):
TCF23 ZBTB8B ZNF793 U2AF2 UPF1 ZNF713 ATXN7L3 FAM221A GANAB HCAR1 TSLIG3C ZNF891 XPNPEP3 TRAF7 GTF2IRD2 NACC1 SLC39A10 NPFFR1 HDGF GNB1 MINK1 OR7D2 ZNF626 PRPF19 INPPL1
AP4S1 KIR3DX1 ZNF674 SZRD1 CA5A BAG6 MOGS PRKCSH ARF3 ZNF665 APH1A MGAT4B NELFB ZNF774 EIF4G1 MORN3 ISY1-RAB43 LRRC59 PRRC2A CHMP4B NFE2L1 NOP9 AKT1 TMEM266 HNRNPL
PBX2 TAOK2 ATP1A4 PKD1L2 INTS1 TMEM105 FLII SDF4 RAB35 PPP5D1P ACBD7 PCDHA4 ZNF70 IZUMO2 TLCD2 MOGAT3 ADGRD2 TRIM28 LHFPL5 ZNF382 CENPB BLTP2 NMNAT1 CATSPERG PPP1R9B
ZNF99 HIRA SH3BP5L ZNF850 ZNF556 GTF2IP7 SMG5 TRIM73 WDR1 CAPNS1 ZNF829 ZBTB8A EEF2 P4HB LRRD1 RAD23B ZNF383 MYCBPAP LASP1 PDCD6IPP2 ERF SLC26A8 PSPN PCDHB1 PPP6R1
HNRNPUL2-BSCL2 ZNF716 SUZ12P1 PLA2G4C GPR137C RAB1B ZNF506 ZDHHC5 ACTG1P9 ZNF557 ZNF8 PTPA HNRNPUL1 MYH9 SNRNP70 TMEM259 MFN2 PCDHGA6 NUCB1 FAM120A CLUH CDC42BPB DNAJC5 AMD1P4 MRPS17P1
KDM5C RPS6P20 SCAF1 RHBG GNB2 FAM227A LRRC57 TKT MPV17L SBF1 FAM168B MTND4P30 LRRC36 SART1 CSNK1G2 ACIN1 HERC2P8 BCAS4 OLA1P3 XKR9 HERC2P5 MCF2L2 PRR19 SEPTIN9 ZNF554
KIF6 CEACAM22P DAZAP1 UBTF ZNF785 YKT6 CARM1 SUPT6H NUGGC SND1 SEC61A1 HDLBP DVL1 PCNX3 CCDC90B CCNB3P1 C5AR2 PDZD7 MRLN USP5 IFT22 SMARCD2 ZNF587 FER1L5 TMEM213
ATP1A1 PGBD4 ZBTB3 INF2 CATIP PKM PCDHA9 SPATA6L LAMP1 ZNF598 DDX50P1 PTGES3L CYP27C1 ABL1 TMEM68 GCN1 IMMP1L SLC39A7 ACTN4 TLN1 ARHGDIA PRKACA ZNF490 ZBTB7B PLCB3
ZFP14 ZNF568 CIC ZBTB25 KCTD19 RPS6KA4 SCRIB LINC02210 PLEKHD1 LMNB2 ZNF843 TSPAN10 EIF3B ZNF19 MAZ YBX1 ZNF273 GLYR1 P2RX5-TAX1BP3 CERS2 IGHD1-1 IGHD1-14 IGHD1-20 IGHD1-26 IGHD1-7
IGHD1OR15-1A IGHD1OR15-1B IGHD2-21 IGHD4-11 IGHD4-17 IGHD4-23 IGHD4-4 IGHD4OR15-4A IGHD4OR15-4B IGHD5-12 IGHD5-18 IGHD5-24 IGHD5-5 IGHD5OR15-5A IGHD5OR15-5B IGHD6-13 IGHD6-19 IGHD6-25 IGHD6-6 IGHD7-27 IGHVIII-22-2 TRBD1 TRDD1 TRDD2 TRDD3
NMTRS-TGA3-1 ARFGAP1 TRIM60P10Y UBE2Q1 ZNF969P ZNF320 ELOCP4 STMND1 SLC36A2 ZNF442 CANT1 IGHD3OR15-3A IGHD3OR15-3B NEURL4 LPO TSPY21P ELOCP13 AGO3 ARL17B PDE11A KRTAP5-14P VARS1 MTFMT TFE3 PDE4C
GPR82 TVP23C GRINA TSPY16P GEMIN6 TPD52L2 ZNF396 CNR2 FBRS FOXL2NB LETM2 ZKSCAN3 YWHAEP2 ABHD1 SLC9A4 ZNF527 SLC4A2 DZANK1 MTND3P3 ZNF844 CAPN1 TMEM116 ELOCP33 TBC1D9B CTDNEP1
